Organism: Homo sapiens
Source: Enrichr library lncHUB lncRNA Co-Expression
Set type: genes whose expression correlates most with the named gene across public RNA-seq samples
Resource: https://amp.pharm.mssm.edu/lnchub/

Genes (100):
- AKNA (AT-hook transcription factor)
- ARHGAP25 (Rho GTPase activating protein 25)
- ARHGAP30 (Rho GTPase activating protein 30)
- ARHGAP9 (Rho GTPase activating protein 9)
- BATF (basic leucine zipper ATF-like transcription factor)
- BLK (BLK proto-oncogene, Src family tyrosine kinase)
- BTK (Bruton tyrosine kinase)
- BTLA (B and T lymphocyte associated)
- CARD11 (caspase recruitment domain family member 11)
- CARMIL2 (capping protein regulator and myosin 1 linker 2)
- CD19 (CD19 molecule)
- CD27 (CD27 molecule)
- CD37 (CD37 molecule)
- CD48 (CD48 molecule)
- CD53 (CD53 molecule)
- CD79A (CD79a molecule)
- CLEC17A (C-type lectin domain containing 17A)
- CLECL1 (C-type lectin like 1)
- CNR2 (cannabinoid receptor 2)
- CORO1A (coronin 1A)
- CTSE (cathepsin E)
- CYTIP (cytohesin 1 interacting protein)
- DOK3 (docking protein 3)
- FCMR (Fc mu receptor)
- FCRL2 (Fc receptor like 2)
- FCRL3 (Fc receptor like 3)
- FCRL5 (Fc receptor like 5)
- FERMT3 (FERM domain containing kindlin 3)
- FMNL1 (formin like 1)
- GMIP (GEM interacting protein)
- GP1BA (glycoprotein Ib platelet subunit alpha)
- GPR18 (G protein-coupled receptor 18)
- GTSF1L (gametocyte specific factor 1 like)
- HEMGN (hemogen)
- HLA-DOB (major histocompatibility complex, class II, DO beta)
- HSF5 (heat shock transcription factor 5)
- ICAM3 (intercellular adhesion molecule 3)
- IKZF1 (IKAROS family zinc finger 1)
- IL12RB1 (interleukin 12 receptor subunit beta 1)
- IL16 (interleukin 16)
- IL21R (interleukin 21 receptor)
- IL2RG (interleukin 2 receptor subunit gamma)
- INPP5D (inositol polyphosphate-5-phosphatase D)
- ISG20 (interferon stimulated exonuclease gene 20)
- JAK3 (Janus kinase 3)
- KBTBD8 (kelch repeat and BTB domain containing 8)
- KLHL6 (kelch like family member 6)
- KLRG1 (killer cell lectin like receptor G1)
- LAPTM5 (lysosomal protein transmembrane 5)
- LAX1 (lymphocyte transmembrane adaptor 1)
- LILRA4 (leukocyte immunoglobulin like receptor A4)
- LIMD2 (LIM domain containing 2)
- LY9 (lymphocyte antigen 9)
- MAP4K1 (mitogen-activated protein kinase kinase kinase kinase 1)
- MFNG (MFNG O-fucosylpeptide 3-beta-N-acetylglucosaminyltransferase)
- MUCL3 (mucin like 3)
- NCF1 (neutrophil cytosolic factor 1)
- NCF4 (neutrophil cytosolic factor 4)
- NFATC1 (nuclear factor of activated T cells 1)
- NFKBID (NFKB inhibitor delta)
- NIBAN3 (niban apoptosis regulator 3)
- NLRC3 (NLR family CARD domain containing 3)
- OR2L3 (olfactory receptor family 2 subfamily L member 3)
- OR2L5 (olfactory receptor family 2 subfamily L member 5)
- P2RX5 (purinergic receptor P2X 5)
- P2RY10 (P2Y receptor family member 10)
- PARP15 (poly(ADP-ribose) polymerase family member 15)
- PAX5 (paired box 5)
- PDCD1 (programmed cell death 1)
- PLA2G2D (phospholipase A2 group IID)
- POU2AF1 (POU class 2 homeobox associating factor 1)
- POU2F2 (POU class 2 homeobox 2)
- PRDM15 (PR/SET domain 15)
- PTPN6 (protein tyrosine phosphatase non-receptor type 6)
- PTPN7 (protein tyrosine phosphatase non-receptor type 7)
- PTPRC (protein tyrosine phosphatase receptor type C)
- PTPRCAP (protein tyrosine phosphatase receptor type C associated protein)
- PYHIN1 (pyrin and HIN domain family member 1)
- RAC2 (Rac family small GTPase 2)
- RASAL3 (RAS protein activator like 3)
- RCSD1 (RCSD domain containing 1)
- S1PR4 (sphingosine-1-phosphate receptor 4)
- SASH3 (SAM and SH3 domain containing 3)
- SLAMF6 (SLAM family member 6)
- SNX20 (sorting nexin 20)
- SP140 (SP140 nuclear body protein)
- TAGAP (T cell activation RhoGTPase activating protein)
- TEX35 (testis expressed 35)
- TIGIT (T cell immunoreceptor with Ig and ITIM domains)
- TLR9 (toll like receptor 9)
- TMC8 (transmembrane channel like 8)
- TNFRSF13B (TNF receptor superfamily member 13B)
- VAV1 (vav guanine nucleotide exchange factor 1)
- VILL (villin like)
- VSIG1 (V-set and immunoglobulin domain containing 1)
- WAS (WASP actin nucleation promoting factor)
- WDFY4 (WDFY family member 4)
- ZBTB32 (zinc finger and BTB domain containing 32)
- ZC3H12D (zinc finger CCCH-type containing 12D)
- ZNF831 (zinc finger protein 831)

Set: XXYLT1-AS2
